skeletal system development (GO:0001501)
Mus musculus, miEAA, GO Annotations indirect mature

microRNAs (199):
mmu-let-7b-5p, mmu-let-7e-5p, mmu-let-7i-5p, mmu-miR-100-5p, mmu-miR-105, mmu-miR-106b-5p, mmu-miR-10a-5p, mmu-miR-10b-5p, mmu-miR-1187, mmu-miR-1191a, mmu-miR-1192, mmu-miR-1195, mmu-miR-1197-3p, mmu-miR-1198-5p, mmu-miR-1199-5p, mmu-miR-122-5p, mmu-miR-124-3p, mmu-miR-124-5p, mmu-miR-1264-3p, mmu-miR-1264-5p, mmu-miR-126a-3p, mmu-miR-126a-5p, mmu-miR-128-3p, mmu-miR-129-5p, mmu-miR-130b-3p,
mmu-miR-132-3p, mmu-miR-133a-3p, mmu-miR-133b-3p, mmu-miR-134-5p, mmu-miR-136-5p, mmu-miR-137-3p, mmu-miR-139-5p, mmu-miR-140-5p, mmu-miR-141-3p, mmu-miR-144-3p, mmu-miR-145a-5p, mmu-miR-149-5p, mmu-miR-153-3p, mmu-miR-155-5p, mmu-miR-15a-5p, mmu-miR-16-1-3p, mmu-miR-17-5p, mmu-miR-181a-5p, mmu-miR-181b-5p, mmu-miR-181d-5p, mmu-miR-185-5p, mmu-miR-18a-5p, mmu-miR-190a-5p, mmu-miR-1929-5p, mmu-miR-1938,
mmu-miR-1948-3p, mmu-miR-199a-3p, mmu-miR-199a-5p, mmu-miR-1a-3p, mmu-miR-200a-3p, mmu-miR-200b-3p, mmu-miR-200c-3p, mmu-miR-202-3p, mmu-miR-202-5p, mmu-miR-203-3p, mmu-miR-203-5p, mmu-miR-204-5p, mmu-miR-206-3p, mmu-miR-20a-5p, mmu-miR-211-5p, mmu-miR-212-3p, mmu-miR-2136, mmu-miR-217-5p, mmu-miR-21a-5p, mmu-miR-22-3p, mmu-miR-23a-3p, mmu-miR-23b-3p, mmu-miR-23b-5p, mmu-miR-24-3p, mmu-miR-26a-5p,
mmu-miR-27a-3p, mmu-miR-27b-3p, mmu-miR-2861, mmu-miR-297a-5p, mmu-miR-297b-3p, mmu-miR-297b-5p, mmu-miR-297c-5p, mmu-miR-298-5p, mmu-miR-29a-3p, mmu-miR-29b-1-5p, mmu-miR-29b-2-5p, mmu-miR-29b-3p, mmu-miR-29c-3p, mmu-miR-301b-3p, mmu-miR-3061-3p, mmu-miR-3062-5p, mmu-miR-3065-5p, mmu-miR-3071-5p, mmu-miR-3082-3p, mmu-miR-3082-5p, mmu-miR-3087-3p, mmu-miR-3089-5p, mmu-miR-30c-5p, mmu-miR-30e-5p, mmu-miR-31-5p,
mmu-miR-320-3p, mmu-miR-324-3p, mmu-miR-329-3p, mmu-miR-335-3p, mmu-miR-338-3p, mmu-miR-340-5p, mmu-miR-343, mmu-miR-344d-3p, mmu-miR-344e-3p, mmu-miR-3470a, mmu-miR-3473c, mmu-miR-34b-5p, mmu-miR-34c-5p, mmu-miR-362-3p, mmu-miR-362-5p, mmu-miR-363-3p, mmu-miR-363-5p, mmu-miR-369-3p, mmu-miR-374b-5p, mmu-miR-375-3p, mmu-miR-376b-3p, mmu-miR-377-3p, mmu-miR-381-3p, mmu-miR-410-3p, mmu-miR-425-5p,
mmu-miR-434-3p, mmu-miR-450b-5p, mmu-miR-452-5p, mmu-miR-455-3p, mmu-miR-466a-3p, mmu-miR-466a-5p, mmu-miR-466b-3p, mmu-miR-466c-3p, mmu-miR-466d-3p, mmu-miR-466d-5p, mmu-miR-466e-3p, mmu-miR-466e-5p, mmu-miR-466f-3p, mmu-miR-466h-5p, mmu-miR-466i-3p, mmu-miR-466i-5p, mmu-miR-466j, mmu-miR-466k, mmu-miR-466l-3p, mmu-miR-466l-5p, mmu-miR-466m-3p, mmu-miR-466m-5p, mmu-miR-466n-3p, mmu-miR-466n-5p, mmu-miR-466o-3p,
mmu-miR-466p-3p, mmu-miR-466p-5p, mmu-miR-466q, mmu-miR-467f, mmu-miR-467g, mmu-miR-468-3p, mmu-miR-484, mmu-miR-495-3p, mmu-miR-500-3p, mmu-miR-501-3p, mmu-miR-503-3p, mmu-miR-503-5p, mmu-miR-5098, mmu-miR-5101, mmu-miR-511-3p, mmu-miR-511-5p, mmu-miR-5135, mmu-miR-532-5p, mmu-miR-539-3p, mmu-miR-541-5p, mmu-miR-546, mmu-miR-592-5p, mmu-miR-599, mmu-miR-653-5p, mmu-miR-665-3p,
mmu-miR-669c-3p, mmu-miR-669f-3p, mmu-miR-669m-3p, mmu-miR-669m-5p, mmu-miR-669n, mmu-miR-672-3p, mmu-miR-673-5p, mmu-miR-675-3p, mmu-miR-679-5p, mmu-miR-680, mmu-miR-690, mmu-miR-692, mmu-miR-694, mmu-miR-705, mmu-miR-712-5p, mmu-miR-7212-3p, mmu-miR-7b-5p, mmu-miR-804, mmu-miR-8118, mmu-miR-9-5p, mmu-miR-92a-3p, mmu-miR-96-5p, mmu-miR-99a-5p, mmu-miR-99b-5p
